IRF9 (interferon regulatory factor 9)
Homo sapiens, TFLink, small- and large-scale evidence

Targets (939):
DCTN2, C4orf33, EIF5B, IRF7, BRSK1, SLC25A6, LUC7L3, FCHSD2, MFSD2B, LRBA, UBQLN1, IGLJ2, H2AC11, ELL, DYNLT4, ATF7IP2, ZMPSTE24, PPIB, LARS1, SCLT1, NTRK1, CIB1, CDCA3, RYBP, MRPL52,
CERS2, ARL16, ST7, BLTP3A, GMEB1, CBFA2T3, UTP23, RGL3, ACP2, PXMP2, POLQ, MRPL39, CDKN1B, POGZ, ATP6V0E2, TIMM10, ZNF598, MUC1, CUEDC2, POLI, GYPB, G0S2, CITED4, LRRC41, MAPK9,
FAM53C, NENF, ANKRD13C, MED25, UBE3B, CS, SBK3, FAM168A, HERC1, MARCHF3, RABGEF1, COX20, PANK3, DOCK11, CCDC124, CTDP1, ATP5IF1, PSRC1, ATP7B, PIGL, UFD1, IRF6, RPL23, ERI2, MAST1,
HLA-DMA, IGLV5-45, ANP32B, TFAP2A, AGPS, RRP36, FAM156A, PTPN1, ARL6IP1, ZNF589, HTR5A, FAM174B, ARHGDIG, PLD1, GPRC5B, MPDU1, TARS1, PNMT, RRAS, KRABD1, CRAT, BOD1, HDAC5, TBC1D14, DOLPP1,
DDX23, ADAMTS4, MAP3K5, GSK3A, SSBP1, RNF31, CWC25, ECH1, HSPA8, ZNF460, FKBP4, LDHA, NUMBL, ATL3, PPIG, ANKRD42, CREM, RPS20, POLR3B, LAMTOR1, C4orf46, SMG7, TBL1X, CBLIF, ACAD9,
GSTCD, ACP6, TBX6, HMX3, KCTD10, MEIS2, LRRC27, BRCA1, SERPINE1, YARS1, HOXB9, CCDC24, TUBGCP3, ING4, PRRG2, VCPIP1, GBA1, C15orf40, TMIGD3, STRIP1, NCOA7, PDCD2L, CCNG2, PLCXD1, OPLAH,
AP2A1, BKGD, NDUFS4, NFIL3, COTL1, KLHL22, MMP19, SNX22, CPAP, STOM, CARD8, KCNAB1, UBE2B, CDKL4, POLE3, FBXL19, CALM2, ZC3H7A, ZNF165, SAMD9L, CCDC137, TRMT112, NDUFV3, DHCR24, PRKCI,
UBE4A, PML, COX7C, ZW10, CHMP2A, MKNK2, ZNF276, STMP1, GTPBP2, FRMD8, SERINC5, TRIM17, SNAI1, WDR76, AP1S1, CYB561D2, H1-0, TBC1D32, ZNF404, SUMF2, IGLV6-57, NSMCE2, F2RL3, SUPT7L, CCDC187,
UBR4, GTSF1, CASK, MICALL1, SCAF1, SEC24C, PSMD9, CD84, CUL1, SETD4, FNBP1, WDR36, SREK1IP1, NBPF11, PHF11, USP3, DDIT3, CLPB, RHOBTB3, ANXA4, TRMT13, NFIB, NFE2L3, GPR137, GP1BB,
PTH2, HMBOX1, MGRN1, LMO2, C12orf43, CYB561, CCN6, DTWD1, TMEM33, AXDND1, KNL1, PUSL1, JMY, PCYOX1, NPRL2, ZFYVE1, GRK1, RPS14, CENPH, HNRNPF, CYBRD1, CALM3, MS4A3, PRKRA, MEPCE,
MAST3, NDUFC2-KCTD14, IRF2BP1, ADAMTS14, DRAM1, PROKR1, SLC26A1, TXNDC11, NFX1, DST, SELENOT, CCRL2, METTL25, DDX3X, RPS3A, ATG7, PIP5KL1, TMEM248, RPS9, TMEM82, HDDC2, TIMM8A, DCUN1D3, ANLN, MAPK13,
PEAK1, TRIP11, TIMM44, SLC25A45, GNG4, KIF2A, TXNL1, ZMYND8, DHRSX, IPMK, GPN3, KLF13, PES1, NOSIP, ACBD5, GNB1L, DDIT4, C1RL, CAMKMT, CDKN1A, ANXA2R, LEPROTL1, CFAP107, CDHR2, MYRF,
CXCL8, SLC7A11, IPO4, MEGF11, PLCH1, LRP6, STAT6, PRKAB1, TSLIG1, ANKRD33, UAP1L1, RIN3, DCUN1D5, CERT1, NEUROD4, PALMD, WDR7, IP6K2, PROP1, SRSF4, RSL24D1, EDC4, BCAT1, EBLN1, ABHD16A,
NADK, ZSCAN5A, MYO1F, KYAT1, CD248, GORAB, TFPT, DAP, H2AC6, LDAH, RGS5, H2AC25, C2orf76, EIF4G3, ITGA7, LYL1, POLDIP3, PAK1, KRTAP10-6, NAGLU, PIDD1, PRPF38A, CANX, PIGV, GDF15,
CBX4, C20orf202, FUS, RBL1, TMBIM6, ETFDH, ERP29, RGL2, MFAP3L, SLC22A11, AJUBA, CCDC163, PDLIM1, HSPBP1, ANKRD13D, RBBP4, BHLHE40, GZF1, RYR2, TPT1, MAZ, TSSC4, ARMH4, IDH3B, CASS4,
IL23A, TRIM69, LPXN, VARS2, GMEB2, TTYH2, AGO4, DENND1B, CEMP1, VILL, ABCA3, ZSCAN31, ALOX12, SELPLG, CNOT12, LARS2, SLC17A5, TBC1D13, CHPT1, CPNE2, CTC1, DBI, TMEM140, CDC42SE1, LEMD2,
KRTAP2-3, CFAP96, KDM3A, ABCF2, IKBKG, ABCA10, LSM10, CALCOCO1, PDAP1, ARHGAP24, CMTM3, FMC1, STX16, CDKL3, CAMTA2, CTF1, RPL9, GTF2H4, DDX19B, TSEN15, DOHH, NSUN4, UQCR10, MPG, GOT1,
BCL7C, DHX40, AFTPH, ELAVL1, C17orf75, RCAN3, RPS26, FBXW11, TIMM21, TEX22, PAFAH2, RMC1, FAM227B, C5, EPHB4, LETM1, FEM1B, RAP1GAP, AKR1A1, DNASE2, DMTF1, LY6E, ERI1, PPFIA4, FGF21,
IRF2BP2, ABT1, ARNT, TEX30, RPA3, RPL13A, ZNF274, ZNF280D, ZMIZ2, CELF3, RTL10, SLC16A1, GABPB2, MMACHC, TMEM258, BCCIP, ANKRD65, CRADD, ZNF48, TOPORS, BPHL, NUP98, KCNMB2, S100PBP, TMEM97,
PATL1, NFKBIA, ULBP1, CHMP4B, CDC42BPG, TMED1, C2CD2, RANBP2, CDC45, SREK1, TMEM116, POLK, MAPK1, MYB, C9orf43, CFB, LRRC47, EPB41, SLC35A1, EEF1AKMT1, LSM4, IPPK, TYW2, RPS27, CHD1L,
TLCD4, UBXN10, PDIK1L, FBXO15, WDPCP, TNFAIP3, TCN1, WSB1, NUP35, RNF149, SNRPE, OR2T10, OAS3, NTPCR, ANKRD13A, SERBP1, AARS1, RAN, SH3BP2, ETF1, DNAJC11, EIF2S3, PDLIM7, GOLGA5, COMMD9,
CLGN, MRPL44, POLE4, KLF3, PAXBP1, DSTYK, EMC10, RHBDF1, RTN4, SLC25A19, UNK, UQCRQ, KEAP1, CYTH1, NDUFA12, PIK3R3, ABCB8, ACSM4, HACD2, HPS4, FNBP4, DNAJA3, NABP1, ZKSCAN4, ZNF501,
C11orf71, BCKDK, CHAC1, PSAT1, TMEM164, SLC34A1, FBXO48, EEF1AKMT4-ECE2, RFC5, AFF4, AP2S1, RDX, TSLIG3B, RCC2, WARS1, RIC8B, SUPV3L1, ZNF641, UROS, RCSD1, CLPX, ATP5MC2, ZNF687, SHC4, TLR7,
HOOK2, MASP1, NFU1, UBB, KHSRP, MAMDC4, UTP11, OR5BS1, SEC14L1, TRIB3, SPAG9, CCND2, TMEM14B, PPARD, PEX13, MYG1, EIF4A1, PDE12, CWC27, FAM184A, FGG, ZNF487, TFRC, TMEM114, NUP205,
TOMM20, DSG3, TMEM9, EGLN2, ZBTB44, TXNDC12, GHITM, PCF11, TMPO, SFSWAP, C8orf44, SSMEM1, PGAP2, SLC9B1, RBM28, HERPUD1, FADS2, ENKUR, RPS12, VPS29, LEMD3, MDH1, HSPA5, GPBP1L1, SCYL2,
SPAG7, C3orf86P, FTL, ZNF548, DDX31, TMEM62, TRPC4AP, H2BC11, MRC2, UBE2F-SCLY, LUC7L2, SYNCRIP, TCF3, TMEM268, GMCL1, BTF3L4, VPS50, BSN, RNF114, RPS6KC1, FLNC, ABHD5, CASC3, C1orf174, FEN1,
RAB5A, ACAP3, ZFYVE27, MRPL11, FUT1, WBP1L, FAM234A, ADAT1, ERAP1, PCBP1, RBM38, RPL24, COG8, ATG14, BNIP2, PRPF31, ARID4A, SP100, TCERG1, FEM1A, CALM1, CDK5RAP2, HEXIM1, SMAD6, NADK2,
ZNF692, ZFR, RHOQ, SCYL3, GNL3L, PARP9, CBLL1, PRCC, MVB12A, RNF138, CDK17, ESCO1, RFX7, SMIM14, NDUFAB1, PHLDB1, IARS1, AP3B1, SORD, RPS5, TAOK2, MAGEA10, SMARCAD1, UBA6, TSPOAP1,
OCEL1, SH2B3, TCP11L1, WSB2, TLR1, TEX19, SNX8, NGLY1, KMT2D, ZNF280A, ZNF764, APLF, LYRM1, DDX27, B3GAT3, DKC1, PTP4A2, QPCTL, ISG20, MRPL46, CAMK2G, NBEAL2, ADORA3, RXFP4, MAEL,
PARD6A, ORC1, DXO, DDX60, ST3GAL4, ZNF444, DSN1, NDEL1, SPG11, KRTAP2-4, TUFT1, ZCCHC7, MRPS30, SLC30A5, SP4, SYF2, CCDC174, POLE2, ATP2C1, ADAR, BDP1, CXCL2, RENBP, RPL32, MED28,
UBAC2, IL2RG, ZBED1, HSD17B11, HSPA9, ABCG1, RAD9B, KDM6B, CATSPERD, CSTF2T, STX16-NPEPL1, KCNC3, BCL3, OCIAD2, FOSL2, RAB40B, SND1, TLCD4-RWDD3, MRPS11, ZNF561, ACD, ELP6, SLC33A1, C19orf25, SESN2,
GABPB1, SHROOM1, LRRC75A, ILF3, PDS5A, TAL1, PAAT, SERPINF1, SOCS2, CDC7, CANT1, STK40, NFE2L2, ACOX3, TASOR2, SLC27A4, DMAP1, SLC23A1, PDE4A, LRRC61, EOGT, EIF2S2, CTSB, ZMAT5, PNPLA1,
NDC80, TRNAU1AP, CISD1, MAD2L1BP, ATP6V1E2, TSSK3, NDC1, NRBF2, CHRNA7, WASHC5, PPAN, DGCR8, EIF3B, NFATC3, THRB, LIN28A, ADGRG3, C19orf38, NDUFS7, UBE2F, BEST1, DNAJA2, RRBP1, SETD5, DDX50,
PFDN6, PSMD13, PCK2, BTBD19, SLC41A3, PPM1F, INTS9, PJA2, EDEM1, MAGI2, TCP11L2, MR1, WDR46, WDR25, P4HB, TMED10, PLOD1, PPP1R14B, MEF2B, IFT70B, DGKA, BLTP2, UFSP2, TRIM63, DISP3,
SIRT4, PREPL, BCL7B, HIPK3, APH1B, RPF1, UBC, TULP2, SNRPA, ST3GAL2, MLH1, GARS1, BTN3A3, FUZ, CENPL, CPE, ALAS1, TNFRSF10B, ALG3, MRPS15, RPS6KB2, ZFAT, IRF9, SH2D4B, IFIT3,
EID1, LRIG2, NUP210, NCAM1, JUND, LZTFL1, CHD1, UBE2V2, INHBE, MTIF2, TLR6, RPL26, DTL, EPB42, KIF5A, NUPR1, RBM39, LRIF1, LZTR1, RAD23B, ATF3, PHPT1, PTPN7, UFL1, TMPRSS9,
CHMP4C, RPLP2, H4C1, SEPHS2, PHF3, SFT2D2, SLC2A4RG, BUD31, NELFE, IL27, GET4, RFFL, PLEKHG2, SPRY4, PURA, EHD1, VDAC2, PPP1R12C, HMG20A, ZNF843, SPATA1, NTMT1, WHR1, CSAD, C19orf47,
KLHL12, MRPL48, DNAJC28, ADRM1, SNX27, ZNF570, PLAAT4, SMIM13, BLOC1S1, CCDC126, TRIB1, IMPACT, HERC3, PRAME
